# autosomal recessive congenital ichthyosis 9

Organism: Homo sapiens
Source: Rat Genome Database disease ontology annotations
Evidence codes: IAGP association of genotype and phenotype

An autosomal recessive congenital ichthyosis characterized by fine erythrodermic scales, palmoplantar hyperlinearity, thick orthohyperkeratosis, hypergranulosis, moderate acanthosis and mild alopecia that has material basis in homozygous mutation in the CERS3 gene on chromosome 15q26.

Genes annotated directly (1):
- CERS3 (ceramide synthase 3): IAGP from ClinVar; IAGP from OMIM; IAGP from ClinVar PMID:25741868; 1 more

Identifier: DOID:0060718
Synonyms: ARCI9
Parent terms: is a autosomal recessive congenital ichthyosis
